pancytopenia-developmental delay syndrome
Homo sapiens, GenCC gene-disease validity submissions

Identifier: MONDO:0014317

Genes (1):
- ERCC6L2 (ERCC excision repair 6 like 2): definitive (autosomal recessive, Ambry Genetics); strong (autosomal recessive, Labcorp Genetics (formerly Invitae)) PMID:24507776 PMID:27185855; supportive (autosomal recessive, Orphanet) PMID:24507776; definitive (autosomal recessive, G2P) PMID:24507776; 1 more
